regulation of helicase activity (GO:0051095)
Caenorhabditis elegans, WormEnrichr library Coexpression Predicted GO Biological Process 2018

Set type: genes predicted for the term from their co-expression with genes already linked to it

Genes (107):
npp-5, npp-19, met-2, npp-10, xpo-7, cep-1, ergo-1, usip-1, F13B12.1, nrde-4, eri-5, act-2, lrr-1, efl-1, rod-1, rpn-9, ari-1.4, zyg-12, cku-70, orc-1, got-2.1, zen-4, aptf-3, glp-1, czw-1,
hcf-1, npp-15, isw-1, immt-2, him-17, tbcd-1, F40F8.11, ufd-3, rad-51, spt-16, coh-4, sun-1, mtr-4, rga-3, slc-17.2, npp-6, cas-2, drp-1, pole-1, aspm-1, gld-3, hcp-1, pold-1, nasp-2, eri-1,
ima-1, ima-2, sep-1, rpt-2, cdk-1, F52B5.2, icp-1, wee-1.3, pash-1, sut-6, rcor-1, spd-5, hsr-9, tim-1, plk-1, aos-1, lex-1, tpp-2, htp-3, mus-101, him-1, mre-11, Y38A10A.7, rad-50, F56D2.2,
T16G12.6, scc-1, K12D12.5, hira-1, gpd-1, parg-1, pgap-1, zwl-1, asb-1, C17G10.1, mcm-4, mut-7, rpn-5, imb-2, prp-31, msh-2, npp-14, slx-1, pam-1, cpb-3, mut-14, drh-3, him-3, apc-1, ifet-1,
rnr-1, hop-1, mcm-10, rnh-2, snpc-1.2, nasp-1, orc-5
